# PMC10311176__F3

Organism: Homo sapiens
Source: Harmonizome dataset PFOCR Pathway Figure Associations 2024
Set type: pathway
Association: protein-pathway associations extracted from figures in published literature
Measurement: association by literature curation

Transcriptome analysis of CD4+ T cells from HIV-infected individuals receiving ART with LLV revealed novel transcription factors regulating HIV-1 promoter activity (Pathway Figure Optical Character Recognition, )

Genes (69):
- PTGS2 (prostaglandin-endoperoxide synthase 2)
- CXCL8 (C-X-C motif chemokine ligand 8)
- CCL4 (C-C motif chemokine ligand 4)
- EGR2 (early growth response 2)
- KLF4 (KLF transcription factor 4)
- ATF3 (activating transcription factor 3)
- CREB5 (cAMP responsive element binding protein 5)
- HOXC4 (homeobox C4)
- IL6 (interleukin 6)
- LIF (LIF interleukin 6 family cytokine)
- SOX4 (SRY-box transcription factor 4)
- JUN (Jun proto-oncogene, AP-1 transcription factor subunit)
- PLCG2 (phospholipase C gamma 2)
- IRF8 (interferon regulatory factor 8)
- NFE2 (nuclear factor, erythroid 2)
- MAFB (MAF bZIP transcription factor B)
- HHEX (hematopoietically expressed homeobox)
- MITF (melanocyte inducing transcription factor)
- IGF2BP2 (insulin like growth factor 2 mRNA binding protein 2)
- ICAM1 (intercellular adhesion molecule 1)
- TLR4 (toll like receptor 4)
- CXCL2 (C-X-C motif chemokine ligand 2)
- TFEC (transcription factor EC)
- MYBL2 (MYB proto-oncogene like 2)
- MMP9 (matrix metallopeptidase 9)
- PER1 (period circadian regulator 1)
- SETBP1 (SET binding protein 1)
- SYK (spleen associated tyrosine kinase)
- IL1B (interleukin 1 beta)
- TRIB1 (tribbles pseudokinase 1)
- MAP3K8 (mitogen-activated protein kinase kinase kinase 8)
- PAX5 (paired box 5)
- JUNB (JunB proto-oncogene, AP-1 transcription factor subunit)
- VENTX (VENT homeobox)
- FOSB (FosB proto-oncogene, AP-1 transcription factor subunit)
- NR4A2 (nuclear receptor subfamily 4 group A member 2)
- TNFSF13B (TNF superfamily member 13b)
- CUX2 (cut like homeobox 2)
- OASL (2'-5'-oligoadenylate synthetase like)
- HOXA9 (homeobox A9)
- EGR1 (early growth response 1)
- FOS (Fos proto-oncogene, AP-1 transcription factor subunit)
- NR4A3 (nuclear receptor subfamily 4 group A member 3)
- CEBPD (CCAAT enhancer binding protein delta)
- NFKBIA (NFKB inhibitor alpha)
- EBF1 (EBF transcription factor 1)
- BCL6 (BCL6 transcription repressor)
- CEBPA (CCAAT enhancer binding protein alpha)
- CSRNP1 (cysteine and serine rich nuclear protein 1)
- CTBP2 (C-terminal binding protein 2)
- NFIL3 (nuclear factor, interleukin 3 regulated)
- TNFRSF13C (TNF receptor superfamily member 13C)
- ZEB2 (zinc finger E-box binding homeobox 2)
- TBX21 (T-box transcription factor 21)
- SOX5 (SRY-box transcription factor 5)
- CD40 (CD40 molecule)
- TNF (tumor necrosis factor)
- CREM (cAMP responsive element modulator)
- TCF4 (transcription factor 4)
- TLE1 (TLE family member 1, transcriptional corepressor)
- TNFAIP3 (TNF alpha induced protein 3)
- MSC (musculin)
- MMP14 (matrix metallopeptidase 14)
- BCL11A (BCL11 transcription factor A)
- NR4A1 (nuclear receptor subfamily 4 group A member 1)
- TOX2 (TOX high mobility group box family member 2)
- IRF4 (interferon regulatory factor 4)
- BCL3 (BCL3 transcription coactivator)
- KLF10 (KLF transcription factor 10)

Study: PMC10311176
Link: https://pfocr.wikipathways.org/figures/PMC10311176__F3.html
